Pathway: Arbutamine Action Pathway
Species: Mus musculus
Database: SMPDB, Enrichment Map gene sets
Identifier: SMP0000664
Note: members projected from human orthologs

Genes (40):
Atp1a3, Kcne1, Cacna1c, Atp1b3, Kcna5, Prkaca, Kcnj5, Scn5a, Atp1b1, Prkar1a, Dlg1, Kcnq1, Sntb2, Abcc8, Slc8a1, Ryr2, Chrm2, Atp2a2, Atp1a2, Atp1b2, Kcnj11, Snta1, Kcnj4, Tpm2, Atp1a1,
Cacna2d2, Kcnk1, Cacna1h, Hcn4, Sntb1, Kcnh2, Kcnd3, Abcc9, Kcnj2, Kcne2, Kcnj3, Adrb1, Cacnb1, Kcnj8, Cacna1g
